# generation of precursor metabolites and energy

Organism: Sus scrofa
Source: Gene Ontology annotations
Aspect: biological process
Evidence codes: IEA electronic annotation

The chemical reactions and pathways resulting in the formation of precursor metabolites, substances from which energy is derived, and any process involved in the liberation of energy from these substances.

Genes annotated directly: involved in, IEA (6):
- NNT (nicotinamide nucleotide transhydrogenase)
- ACOX1 (acyl-CoA oxidase 1)
- DHTKD1 (dehydrogenase E1 and transketolase domain containing 1)
- CROT (carnitine O-octanoyltransferase)
- ENPP1 (ectonucleotide pyrophosphatase/phosphodiesterase 1)
- GNPDA1 (glucosamine-6-phosphate deaminase 1)

Further genes annotated to more specific terms (224):
LOC100522842 HK1 A0A287BN31 IDH3A COQ10B ACO1 GYG1 ATP5PO PHKA1 GAPDH PFKP NDUFA8 SDHB MTFR1 A0A8W4F6I5 A0A8W4FKW4 VPS54 NDUFC2 OGDHL A0A287B063 PGK2 A0A287BMJ3 ATP8 NDUFB9 ALDOC
PHKA2 ND5 CHCHD5 PYGB HK2 NDUFS1 ENO3 SDHD NDUFA5 DLAT ND3 PYGL UQCRB UQCRQ ENOX2 SUCLA2 C15H2orf69 FH SDHAF4 PGD SUCLG2 SDHA A0A5G2RCF3 A0A5G2QZ38 NDUFV1
AGL RBKS A0A286ZQJ2 PRPS1 PKLR PDHX NDUFS6 PDHA1 UQCC3 A0A8W4FK40 COX3 ADPGK COX5B KGD4 UQCR10 COX7A1 BLOC1S1 GBE1 ND2 MDH2 PGAM1 NDUFB3 WDR45 ND6 A0A8W4F6P1
HK3 PGAM2 ATP5F1D ND4L ATG2B ALDH1L1 ALDOA COX4I1 LDHB ATG3 A0A287AX33 A0A8W4FJ79 WDR93 ND1 ALDH1L2 SUCLG1 NDUFB6 MTFR1L DLD UQCR11 ETFB NDUFA7 SHPK COX5A OXA1L
NDUFA11 PKM COQ10A A0A8W4FN03 PGK1 GYG2 PFKM PHKG2 LYRM7 NDUFS7 CYTB NR1D1 A0A287BQK5 A0A8W4FGL8 GAA GPI ATP5F1B NDUFV3 IDH2 NDUFS3 ENO4 A0A8W4FNT0 ND4 FDX2 GYS1
UQCRFS1 NDUFA10 A0A8W4F9M6 A0A4X1TZ73 CS CYCS COX2 K7GS22 COX6C ALDOB A0A4X1UTD2 COX6A2 PGLS ACO2 ACADM COX4I2 A0A287BND8 MDH1B COX7B PHKB RB1CC1 BPGM A0A286ZVX2 A0A4X1VN62 F1RHI4
RPIA NDUFB8 LOC100621347 IDH3G SLC25A13 LOC100519295 PPARGC1A A0A8W4FNI8 COX7C COX7B2 COX6A1 EPM2A UQCRH NDOR1 ENO1 TPI1 SDHAF2 GAPDHS I3LCB9 ATP5ME COX8B L2HGDH COX7A2L ENO2 H6PD
SIRT3 MTFR2 NDUFS4 IDH3B UGP2 PHKG1 LDHC A0A8W4F7B9 HKDC1 A0A8W4F7P5 ATP5PB STBD1 TALDO1 PGM2 PFKL PDHB PPP1R3C STOML2 NDUFB2 I3L7G3 NDUFV2 COX8A ATP5F1C A0A8W4FDZ8 COX1
OGDH CYC1 ETFDH MFN2 IDH1 PRPS2 AIFM2 MDH1 GYS2 POR DLST ATG2A UCP2 PFKFB2 MIMS2 WIPI1 PINK1 A0A287A2B0 COX8C FDX1 SDHC RPE A0A8W4FJH2 G6PD

Identifier: GO:0006091
Parent terms: is a metabolic process
Child terms with annotated genes: glycolytic process (28); NADPH regeneration (16); pentose-phosphate shunt, non-oxidative branch (4); energy derivation by oxidation of organic compounds (201); electron transport chain (96)
